Organism: Rattus norvegicus
Source: Reactome, Enrichment Map gene sets
Note: members projected from human orthologs

Genes (8):
- Met (MET proto-oncogene, receptor tyrosine kinase)
- Rras (RAS related)
- Plxnb1 (plexin B1)
- Arhgap35 (Rho GTPase activating protein 35)
- Rnd1 (Rho family GTPase 1)
- Rhoa (ras homolog family member A)
- Sema4d (semaphorin 4D)
- Rac1 (Rac family small GTPase 1)

Pathway: Sema4D mediated inhibition of cell attachment and migration
Identifier: 10185475
